Maleylacetoacetate Isomerase Deficiency
Homo sapiens, Rat Genome Database disease ontology annotations

A disease characterized by mild elevations in succinylacetone in blood and urine, usually identified by newborn screening. (OMIM)

Identifier: DOID:9007857
Synonyms: BENIGN HYPERSUCCINYLACETONEMIA; BHSA; GSTZ1-RELATED CONDITION; MAAID; MAAI DEFICIENCY; MHSA
Parent terms: is a amino acid metabolic disorder
Evidence codes: IAGP association of genotype and phenotype

Genes annotated directly (1):
- GSTZ1 (glutathione S-transferase zeta 1): IAGP from ClinVar; IAGP from OMIM; IAGP from ClinVar PMID:25741868
